Set: OUMS23 LARGE INTESTINE
Species: Homo sapiens
Database: Enrichr library Cancer Cell Line Encyclopedia
Set type: genes highly expressed in a cancer cell line relative to other lines
Resource: https://portals.broadinstitute.org/ccle/home

Genes (251):
APCDD1, CELA1, MORN3, NUDT15, CPA6, COG3, LOC100506655, LIN28A, FABP3, SLC7A8, PP14571, GJA5, EDDM3B, GDPD2, LOC100652824, LOC100133311, ATG9B, CPZ, DSCR4, CXCR6, CCR3, LY6G6C, HPD, AMT, WFIKKN1,
TAF6, INSL4, SLCO2A1, CASTOR3P, SLC52A3, SH3GL3, IGFL2, ALPI, ERC2, ADGRD1, SPMIP2, HOTAIR, HIC2, CASQ2, GLB1L, CLCNKB, GNAS-AS1, TMEM37, STYXL2, L1TD1, VTCN1, SLC6A4, MINAR1, MS4A15, IL9,
LY6G6D, PEG3, FOLR1, INMT, SPMIP5, LOC152586, UBXN10, SIGLEC6, DNAH3, VIL1, LOC100506358, LOC219347, SPDYA, GRHL3, ATP6V1C2, PRTG, RASL11B, RPL3L, LOC728537, LOC100652954, KANK4, CLDN19, ENDOU, BORCS6, PPBPP2,
NLRP7, LOC400643, GGT5, MPPE1, PEG3-AS1, PPM1N, CYP11A1, SPSB4, LOC100507062, OR5V1, TLR7, SIGLEC5, CCDC186, EZHIP, LOC100129620, OMG, LOC440173, LMX1B, GLDN, LINC00470, LMBR1L, GIP, NLRP4, SLC13A3, PIWIL4,
SSC4D, CST5, TMEM52B, CLEC4GP1, GBA3, TMEM51-AS1, SAG, LOC100506622, LINC01590, ABCA4, TMEM131, PALM3, TRIM45, GALNT17, CST2, DNMT3L, LOC100190939, C1orf105, SPMIP9, GUCY1B2, ABCG2, PRR9, CATSPERG, UPK1A, ATP6V1B1,
GBGT1, PLA2G2A, TAC3, SMTNL2, ZNF852, MYL11, UBQLNL, MSX2, LOC100506930, ERVW-1, PPY2P, ARHGEF26-AS1, RANBP10, STON1, LYPD6, RTN2, KAT14, PTPRU, NLRP1, H19, LINC00479, FAM90A1, AURKC, ZNF503-AS2, RAB11FIP4,
C11orf16, PDZD2, IGDCC3, DOCK9, HSD3B1, BMP7, SLC7A7, APOE, MYL7, LOC100506599, EDAR, BNIPL, SLC7A4, CST4, DSCR8, SLCO2B1, SPAM1, CST1, LOC90499, ALPG, RNASE1, PRAP1, MED12L, FLVCR2, BCAR4,
HUNK, TRIM63, ATP12A, LOC100131138, UGT3A1, C1QTNF6, GABRA3, CYP19A1, CFAP107, TNNT2, GARIN1A, REG3A, RASL12, SLC11A2, CCDC17, HPN, RASGRF1, FLACC1, MOCS1, KL, SVOPL, SLC13A4, LOC442028, SLC22A11, PAGE4,
POMT2, SIRT4, MUC15, SLC27A6, C4BPB, ATP11A, SP6, AKR1D1, MAGEA8, LRRC39, ACE2, MTUS2, LY6S-AS1, CLDN6, XKR4, OLFML3, DUSP13B, CHST13, SERPING1, SLC6A16, LRP2, ABHD12B, XAGE3, LOC100129463, CCKBR,
PRSS35, SERPINA5, SEMA4C, SALL4, RGS9, COPB2, LOC100505601, MROH9, METTL21C, CFAP91, DGKD, C3orf85, NRXN3, HRC, TMPRSS13, RHOU, ACP3, EYA2, ZNF707, XPNPEP2, CAB39L, APOA2, EDDM3A, PTK7, WNT6,
ERVFRD-1
